OCIAML5
Homo sapiens, Harmonizome dataset CCLE Cell Line Gene Expression Profiles

Human acute myeloid leukemia cell line; established from the peripheral blood of a 77-year-old man with acute myeloid leukemia. (BRENDA Tissue and Enzyme Source Ontology, BTO_0004621)

Set type: cell line
Association: gene-cell line associations by differential expression of gene across cell lines
Measurement: gene expression by microarray

High expression (547):
CSRP3, OLIG1, CLEC10A, CIB3, ALS2, PLB1, CCNA1, KCNJ5-AS1, CCL23, PNP, TOP1MT, CYSLTR1, MUM1, MEF2D, LOC286359, PPP3CB, KBTBD11, LGALS12, LY86, PROK2, GABRA4, CSF1R, KIF17, ANKRD55, CXCR2,
GPIHBP1, MICAL1, STING1, TRAPPC5, SIGLEC5, SNRK, CPAP, P2RX1, CCDC22, N4BP2L1, LYL1, PGPEP1, DEPDC5, OTULINL, HSD17B11, TTBK1, KCNJ1, ACRBP, HHLA2, LPAR4, RGS18, DLGAP3, FRAT1, M1AP, APEX1,
ZEB2, AGO4, DENND3, SLC17A7, VAV1, TSNAX, STK26, NAA80, WDFY2, PACC1, GMFG, PIP5K1B, TIFAB, IRAK3, CD244, LILRB4, IGSF6, TMEM232, CFAP119, COQ8A, EML3, PYGL, IL17RA, PTAFR, MKNK1,
PGLS, ABCB10, FBXW9, MS4A6A, TMT1B, MEGF10, SERPINB8, PARP8, NLRP12, DCANP1, CHCT1, IGSF1, LILRA2, SLC28A3, NLRP3, MPEG1, KDM5D, ARL8B, RAB37, ZNF438, TFEC, GMIP, GFI1, OLAH, HRH4,
SLITRK4, ZDHHC3, TOR1AIP1, TPSAB1, RNF130, COLQ, ZYX, LRRC4, SMARCA2, SLC22A16, ADAM32, LRG1, SERPINI2, CR1, BPI, IL18RAP, MGAM, IRAK4, MAN2B1, LRCH4, IRF2BP2, MYO1F, DOK1, SYNGR1, FLI1,
SLC22A15, IPCEF1, BNIP2, FAAH, SYCP2L, PLD4, ARHGAP45, PARVG, GRK2, ITGB2, ARL11, CLC, RHOG, ATG16L2, RAD9B, ANP32A-IT1, ERLIN1, MTM1, TASL, TEC, LOC100506882, KCNN1, NSMAF, CACNA2D3, MARCO,
NUDT7, CHD1L, MAPKAPK2, MFSD1, LOC388692, NUDT18, SYF2, PIGB, MAPKAPK3, PPP1R27, ADAMDEC1, SDCCAG8, MYLIP, LOC284648, ITGA4, POTEKP, KDM2B, OXA1L, HAUS4, GAPT, EVI2A, ARID3A, SETDB2, PTDSS1, DENND4B,
RHEX, SPMIP4, FRY, FCER2, CLEC12A, CLEC12B, RXFP1, LPO, LAIR1, LOXHD1, GANC, COL8A2, RIN3, HAPLN4, HLX, NCF2, PTPRE, MYBPH, SLC6A13, IMPDH2, CSF3R, ADISSP, RGS10, DENND1B, CEP70,
FAM107B, MS4A4A, WDR49, FMO1, CLEC1B, FOXP1-IT1, MIF4GD, ADA2, IL6R, TBC1D14, TIPE2, LOC100507642, ARHGAP17, IL3RA, CNOT8, MYB, RASSF4, ADPGK, NEURL2, P2RY8, CHCHD7, STARD8, TMEM221, CLEC5A, KIR2DL4,
TMEM105, RNASE2, GPX7, FOXP2, PRDM10, C3AR1, CD101, PECAM1, MANBA, ADGRG5, INKA1, STOM, CEBPE, TBC1D1, UBXN8, CMAHP, KANSL1-AS1, SPI1, ESYT2, PRG2, SERPINB1, HK3, ANXA2R, LRMDA, FRAT2,
LYST, SNTB1, TTTY10, MLC1, ARRB2, HNRNPU, PTK2B, CNTRL, LOC100507140, LOC729296, EMB, ITGAL, SNAI3, ASB11, PRDM8, ROPN1L, SF3A2, ASGR2, OSCAR, PLPPR3, ETV6, SIRPB2, PNPLA1, MIR646HG, KCNAB1,
RNASE3, CD84, ITGAM, CCSAP, ANP32B, IL22RA2, PIKFYVE, RNASE2CP, AGTPBP1, DYSF, LGALS9, KIAA0930, USE1, ZBTB16, MAPK14, PRAM1, CD93, CCR2, FMNL1, TBC1D5, NTNG2, RPS6KA1, WNT10B, PIWIL4, ZNF516,
CDK20, PNRC1, CAT, FES, ATP10A, RBM34, CNST, STK11, SPNS3, RASGRP2, TBC1D2B, CASS4, KYAT3, ITGAX, P2RY2, LIN7A, GNA15, EIF3D, SEPTIN4, CD300A, IL1RN, INPP5D, PIGC, HGF, TRDC,
ZBTB34, SLC26A8, CLEC4G, UBA7, TRIR, RAB29, JAK2, CAMKK2, FAM163A, SETDB1, CHST12, TESC, ELMO1, CD33, DIAPH1, GBGT1, PRKY, ATP8B4, LAT2, EIF3G, NID1, S1PR3, IL12RB1, SLC66A1, CD34,
MNDA, C8orf44, ZFP57, RELL2, SLC27A1, FOSL2, CD300C, PHF7, AKAP8, C3orf62, PTGER2, AK2, UTP6, NRROS, ARNT, COL23A1, TPP1, FRY-AS1, BTG1, BLTP3B, NIPSNAP3A, TNFSF13B, ME3, KIF26B, SREK1IP1,
PKN1, CELF2, TRPC2, CD163, ADGRG3, MED13L, ZFP36L2, PHLPP1, KCNN2, RELT, LOC100049716, FUT4, EEF2, FLT3, P2RY13, HCST, STAR, GPR88, RRH, TLR4, CORO1A, SHOC2, CTDP1, UBA52, SPG11,
LMO2, RNF166, RFLNB, MAST3, CLEC11A, ADORA3, EIF3E, SLC43A1, AARSD1, TRERF1, DHRS9, PKIB, HCK, MATK, TRMT10A, DIS3L, EAF2, COPG2, LPCAT2, MIS18BP1, ANKRD26P3, FARSA, LRRC3B, S1PR4, SPIN4,
LOC100506374, LOC100506844, ARHGAP15, CEBPD, USP24, PADI4, FAM78A, NDUFS2, AZU1, CSK, ZNF333, HPGDS, SIGLEC7, RREB1, EIF2A, ACTMAP, ADPRM, ZNF22-AS1, ARHGEF2, ARMC2, APLP2, ZNF710, SEL1L2, BTNL3, BIRC7,
ARHGEF3, MAU2, ELP3, RGL4, POPDC1-AS1, ORC1, GPR12, LYN, GAB3, SLC15A2, LAMP5, HHEX, DOK3, ADGRA2, RPL13, SEC63, RASSF2, GABPA, CBL, TM7SF3, SRP72, NOA1, CTSG, HOMER3, PPIEL,
DNAJC5B, ARAP3, IRF8, RC3H1, BEND4, CNPY3, TIPE1, LOC100130691, SLC26A9, HEBP2, RCOR3, TLE4, ZNF763, DEFB123, LOC151174, SPHAR, HRC, ATP6AP1L, CA2, LRP3, ANKLE1, LINC00901, DOCK11, CLTCL1, PLCB2,
CTDSP1, TASOR, FCAR, RASSF1, CYBC1, SLA, DOCK8, LOC100507600, RNH1, FOXN3, RASA3, TEX22, ITGA2B, PSTPIP1, ARHGAP30, OAZ1, PIK3R5, VCPIP1, DDIT4L, VPS11, DCAF8, ZNF536, GPR85, QTGAL, DUSP3,
PPBP, POLR3C, TPGS1, DENND1C, CDCA7, IKBKB, SFMBT2, ERMAP, PAG1, NPY2R, PSMB10, MRPS27, NCOA4, PPP2R3C, TESMIN, P2RY14, PDE7B, SNHG8, DELE1, NFATC3, RPL3, C1QTNF9

Low expression (251):
TM2D3, GARRE1, FAM194C, FLOT1, TMEM14A, ZNF334, HINT2, IKZF4, ZNF721, PBK, ARPC1A, PARD3, CALCOCO2, CAST, SNTB2, AAMDC, MSRB2, HOXA-AS3, MAGI3, SLITRK1, ACKR5, RNF121, DHDH, METTL9, TMEM53,
ZEB1-AS1, MFN1, VAPB, BCOR, FLJ13224, ANKRD34A, ZNF205, TNFAIP1, MPZL1, PTPN1, IGHV3-23, ABI2, S100A16, TLX3, CDH5, C17orf75, PDZD11, GPR21, NGRN, PLPP1, CASKIN2, STAU1, TEX38, FGFR3, WFS1,
SPACA6, PATE1, LLGL1, NPHP1, SMAD5, AP4S1, NRBP2, ESPN, PTS, INSM1, SLC2A8, KAAG1, PDYN, OXTR, SWI5, GARNL3, C22orf31, ELF5, ROMO1, DYNLT1, PAX4, PPP1R13B, ID3, MANBAL, IQCF5,
LRRC20, FAM177A1, SELE, ETNK2, MBNL2, MRPL49, CD320, CSN3, VPREB3, SYNE2, DMWD, RAB10, FBLN5, TMEM263, RGSL1, BCAS4, FBXO21, LRRC42, IL11, CALCRL, UGDH, SHANK3, CARHSP1, LOC339666, AKR1C4,
NTN1, ARHGAP5, NYX, CTSE, DLEU1, NOL3, AKNAD1, DPY30, WASL, CACNB3, LGMN, SNPH, TEAD4, VSIG10, RGS3, ZBED8, MRPS17, FDX2, ZNF90, TMEM252, CMC2, BRMS1L, ITSN1, JPT2, TRPV4,
AKAP5, OPRM1, KEL, HOXB13, ZBTB8A, RSPO4, SERPINH1, RAB23, TCP10L, RILPL1, SMUG1, TSPAN9, RNF151, ACSM1, MAGEF1, BOD1, SAMD8, KCNJ10, OIT3, BARX2, SCN3B, CLCN3, ZSCAN21, PDZRN3, POFUT2,
BCL2L2, SYNDIG1, UPK1A, AMN1, TRAF4, FNBP1L, TEAD3, KISS1, MIAT, PAWR, PCGF2, FLJ31104, GTF2IRD1, DIPK1A, AFAP1-AS1, OPTN, GPAM, TBC1D4, PRDX4, ECE1, SLC37A3, RNF133, TEAD1, IL20, TSLIG3A,
FGF23, COPS8, PDRG1, POLR2L, C20orf144, NR2F1, CMYA5, DUSP16, PIK3C2A, STX1A, TP53BP1, ZNF544, TRAV6, TLCD5, UNC79, OR52D1, TMEM8B, ATCAY, LINC00545, CNOT12, CCDC8, CDC42BPG, LOC100130100, NDUFB2, ZNF562,
SLC26A11, MAP3K9, SACK1B, TSPAN13, PPP2CB, OTUD7B, NBEAL1, CCDC24, LRP2BP, IFT25, AKTIP, MAGEB1, LOC730101, ARF4, UBE2Z, TK1, GIPC1, BRD7P3, CLMP, ST20-AS1, SH3BP4, GIPC2, ALG14, ZNF576, YKT6,
SYAP1, SELENOS, ORMDL3, ZNF503-AS2, TSEN34, RAC1, MARCKS, MANF, CD2AP, GBX2, LNX2, CES3, LGALSL, CCDC47, TNRC6A, SERPINA10, KIAA1191, LCN1, KIF3B, ARHGEF12, CD59, RGS4, TMTC3, LOC100507547, CBY1,
TUBG2
